Gene set: T-T
Species: Homo sapiens
Database: Harmonizome dataset Sanger Dependency Map Cancer Cell Line Proteomics
Description: cell line derived from Esophageal Squamous Cell Carcinoma Tumour (Cell Model Passports, SIDM00322)
Link: https://cellmodelpassports.sanger.ac.uk/passports/SIDM00322
Set type: cell line
Association: gene-cell line associations by differential expression of genes across cell lines
Measurement: protein expression by mass spectrometry

Higher abundance (99):
ACTR8 AFAP1 ALKBH1 ATP2A3 BCOR BMS1 BOP1 BUD31 C20orf204 CC2D1B CD14 CD58 CPT1A CSNK1A1 CSNK1D CSNK2A2 CTTN CUL4A CWC22 DDX47 DDX54 DNM1L DSC2 DSP ERGIC2
ERGIC3 EXOSC6 FADD FYTTD1 GEMIN4 GOLT1B GRIPAP1 GTF3C2 GTPBP4 HNF1A IGSF3 IMP3 KDM2A KRT16 L1RE1 LSG1 MAP4K4 MFAP1 MRPS2 MRPS24 MTA3 MTND2P3 MTX3 NAT10 NIFK
NOP2 NOP9 NRAS NUDT8 NUFIP1 NUP37 PABPN1 PCYT1A PES1 PKP1 POLR2K POLR3E POP1 PPFIA1 PPFIBP1 PRPF38A PTGFRN PVOP2 RANBP2 RBM14 RBM27 RRP36 S100A2 SACK1B SART1
SCAMP2 SEC22B SLC27A4 SNORA49 SNRNP200 STRN3 TBL1XR1 THOC6 TMEM201 TMEM209 TRIM24 TRIM33 TRRAP TTF2 UBTF USP39 UTP3 VAMP3 VANGL1 WSCD1 XAB2 YARS2 ZNF557 ZWINT

Lower abundance (98):
ROCK2, MEF2D, BCAP31, PCSK6, PRKCA, GPATCH11, FIS1, WLS, ECM1, GSTZ1, ZNF532, ILK, APOL2, ABCB7, LAMTOR3, CNOT6L, PELO, PSMG4, PIEZO1, TACC1, STS, ACY1, KTI12, ATP6V1F, CPNE2,
OCIAD1, PTPRJ, HDDC2, AGAP3, GRB10, CSNK1E, CMBL, GGPS1, NMRAL1, BRI3, CHMP5, AGL, HSDL2, VPS29, PLCL2, LOC442389, UACA, HAO2, EEA1, TUBB3, GNS, BEX4, KRT75, DHRS1, ATXN2,
PDRG1, PDHB, EVC2, FARP2, SH3BGRL2, ARHGAP17, CDC34, TMEM263, CAP2, CTDSP1, RUNDC1, NHS, FOXA1, CAMKK2, CD1B, CLASP2, FOXP4, MYDGF, COX19, ACO1, TTYH1, PMM2, VPS16, HSD17B10, CCDC117,
KPNA1, BRCA2, CALR, ACAD10, PLCH1, ASF1B, SERPINB9, EPS15L1, TMPPE, CAB39, NUDT12, ALDH9A1, PKN1, EIF4ENIF1, P3H1, YTHDF1, GLDC, PPP1R9B, FAM50A, UTRN, ALG13, CRELD1, FNDC3B
